# TG(15:0/20:2n6/20:2n6)

Organism: Homo sapiens
Source: Harmonizome dataset HMDB Metabolites of Enzymes
Set type: metabolite
Association: protein-metabolite associations by manual literature curation
Measurement: association by literature curation

Genes (34):
PLB1, MOGAT1, CETP, MGLL, MTTP, CPT1B, PNPLA4, LIPF, PNLIPRP1, CEL, LPL, LIPG, APOA4, PNLIP, DGAT1, CD36, MOGAT2, SLC27A1, DGAT2, CPT1A, APOE, LIPE, P4HB, LIPC, MOGAT3,
PNLIPRP2, LIPA, APOA1, APOC3, CES1, APOA5, CPT2, PNPLA3, APOB

Link: http://www.hmdb.ca/metabolites/HMDB43469
